Organism: Homo sapiens
Source: ChEA3 tissue library, retina
Content: genes co-expressed with the factor in samples of this tissue

Co-expressed genes (300):
SLC25A37, ERRFI1, VDR, RAD21L1, SYNJ2, TGM2, IRF1, B4GALT5, C10orf55, CHST7, ERAP1, SATB2, SVIL2P, ALOX12, ETS1, EBI3, MICB, TEP1, FMNL3, SHC1, SLC23A3, GPR39, SLC9A5, SPATS2, PTPN14,
PSORS1C1, GFPT2, TMEM63A, LIF, MAGEC3, PFN1, SNX9, CD44, SQOR, ARHGAP31, ETV6, SERPINB8, PEDS1-UBE2V1, EPHA2, PTPRJ, ECE1, PPFIBP1, SNAI1, NAP1L4P1, SLC25A43, UBASH3B, FKBP1A, PARP14, CPNE2, DIAPH1,
PLCB3, ITPR3, LRRFIP1, IL4R, OAS3, S100A6, MAP3K14, RBMS2, NFKB2, IFIH1, ISM1, STK10, ZNFX1, BATF3, TAP2, MT2A, ELK3, GNA12, CPNE1, NQO1, APOBEC3B, CD58, RPL5P7, ESYT1, SH2B3,
KCNJ5-AS1, FRMD8, ANO6, RIGI, TRIM25, MAVS, MT1JP, NECAP2, IRF2BPL, OSMR, ACO1, TM4SF18, CMTM3, TTPAL, KIRREL1, SUCNR1, FHOD1, SP6, SLC9A7, VASP, SNX7, ASAP1, HEXIM1, CLIC1, SVIL,
SLC4A11, MLXIP, TMEM44, ITGA3, GCSAM, PAX9, PLP2, ULBP1, ZC3H12A, TRIM14, FXYD5, SH3BP1, PPP1R18, S100A10, TM4SF1, BICC1, APOBEC3F, TRPM4, SDC4, ETV4, MTMR11, RP13-39P12.2, LAT2, DLG5, PLIN3,
LRRC8E, CAP1, TICAM1, PRXL2C, NDE1, THSD4, ARHGAP29, FLT3LG, NIBAN2, IL10RB, DFFA, SECTM1, PLD2, NFKB1, MICAL2, GANAB, HELZ2, CD37, CLDN16, CLCF1, ANXA4, PRKAG2, CTNNA1, TLR6, ARF6,
CDC42SE1, HDAC7, IFNAR2, USB1, SRGAP2D, ELK1, TAPBP, MOB3A, TNFRSF11A, AP3B1, BCL3, CELSR1, RARG, PRICKLE4, ZFP64, TWF2, C3orf52, CHMP4C, POFUT1, GJC1, FBLIM1, DGAT2, CH17-296N19.1, TRIP10, IKBKE,
MYO1C, OR2A1, IER3, ITGB1P1, AKR1B1, ULBP2, SH3KBP1, PADI3, DLC1, TRIM38, MYEOV, RRAS, KRT18, NTAN1, STC2, LAMB3, CD82, PRR11, CTD-2258A20.3, WNT7B, TGOLN2, UTP4, MTHFD1, CAST, ELL,
WASF2, PLAU, UBA7, ABTB2, HDAC1, YARS1, RHBDF2, TNFSF15, PIP5KL1, CFAP45, ANXA10, CASP4, CRLF1, FBXW10B, PDGFB, CASP8, ULBP3, ARHGEF35, BAIAP2L1, RP11-465B22.3, WT1, TRIM7, RP11-417N10.5, STK4, PPM1F,
CNTNAP3, CMKLR1, NRGN, TPCN1, MTMR12, SMAGP, ACOT9, STT3A, RELB, DENND3, S100A13, SLC22A1, BCAR3, ANKRD11, SBNO2, GCN1, ADGRG6, ATP8B2, TFE3, MRC2, RP11-758B24.1, CKLF, S100A3, HRH1, RBPJL,
MSRB3, IL17RA, MEAK7, KCNN4, ZC3HAV1, AHRR, RP11-33O4.2, HPCAL1, VSIG10, SLC5A4, S100A11, EIF3I, RAET1K, CXorf38, FCHSD1, GALNS, HOXD4, NNMT, IL27RA, AHNAK, SMURF1, RAB29, LPCAT2, SIPA1, PSME2,
ENDOU, ZSCAN22, GART, RANGAP1, DDX27, DSE, RUNX2, HLA-J, ABC13-47488600E17.1, VANGL1, SLC50A1, SLC38A2, RPL7P53, RAI14, UBE2V1, TNF, SLC22A13, FHL2, SLC8B1, CMTM1, APOBEC3D, AC023283.1, RP11-435F17.3, ST3GAL2, DRC10

Transcription factor: GFI1 (growth factor independent 1 transcriptional repressor)
